Gene set: ets
Species: Homo sapiens
Database: Harmonizome dataset GeneRIF Biological Term Annotations
Set type: biological term
Association: gene-biological term associations from literature-supported statements describing functions of genes
Measurement: association by literature curation

Genes (104):
CIC, EDNRA, EHF, TERT, FLII, NR1I2, BCL2L1, TGFBR2, EPAS1, ELK1, ELF5, SPINK1, LIF, LEF1, UTP3, ETS1, IL1B, RUNX2, HCK, TGFB1, CDKN1A, MEIS1, CEBPA, ETV4, E2F3,
ETV1, TNC, GATA1, LINC-ROR, PIAS3, ELF4, SMAD2, CSF3, AIRE, CD244, ITGA3, MIR200B, DEFB4A, MPL, CCND2, PROM1, TFAP2A, GSK3B, PRDX5, AR, NR2C2, PSEN1, KRAS, PARP1, SP1,
GSTP1, IL1A, PLAAT3, JUN, SMAD3, ETV6, TSC1, GHR, ANGPT1, SPP1, CYP1A1, CSNK2A2, MAPK8, TGM3, RUNX1, CXCL8, VWF, FEV, KRT18, PRDX1, PYCARD, ELF1, CD5, MMP1, ELF3,
IRF6, FLI1, NKX3-1, EGF, PTEN, KAT5, ICAM1, CSH2, KIT, TMPRSS2, GABPA, PF4, IL2, UTRN, SPDEF, ERF, HIF1A, ERG, SULT1A1, IL15, TP53, FGFR4, ETV3, FCAR, CSH1,
EDN1, SPIB, CDX2, ETS2
